Cannabinoid receptor 2 (CB2)
Therapeutic Target Database, successful target

Gene: CNR2
Synonyms: hCB2; Cannabinoid CB2 receptor; CX5; CB2B; CB2A; CB-2
Class: GPCR rhodopsin
Function: May function in inflammatory response, nociceptive transmission and bone homeostasis. Heterotrimeric G protein-coupled receptor for endocannabinoid 2-arachidonoylglycerol mediating inhibition of adenylate cyclase.

Drugs by highest clinical status
Approved: NABILONE (inhibitor); Guanfacine extended release (agonist)
Phase 2: KHK-6188 (agonist); LY-2828360 (agonist); APD371 (agonist); S-777469 (agonist); 842166X (agonist); Beta-caryophyllene; Vicasinabin; GW-42004 (modulator)
Phase 1: Tedalinab (agonist); NTRX-07
Patented: PMID27215781-Compound-34; PMID27215781-Compound-32; PMID27215781-Compound-28 (agonist); PMID27215781-Compound-30 (agonist); N,N-methylenebis-2-phenylacetamide and benzenesulfonamide derivative 1; PMID27215781-Compound-25 (agonist); PMID27215781-Compound-4 (agonist); PMID27215781-Compound-31 (agonist); Isoquinoline derivative 2; PMID27215781-Compound-27 (agonist); PMID27215781-Compound-11; 1,3,5-triazine derivative 1; PMID27215781-Compound-13; PMID27215781-Compound-33; PMID27215781-Compound-12; PMID27215781-Compound-19 (agonist); Adamantyl derivative 1 (agonist); Isoquinoline derivative 1; PMID27215781-Compound-29 (agonist); JWH-015 (agonist); Isoquinoline derivative 3; Tricyclic phytocannabinoid derivative 2; 2-cycloalkyl resorcinol cannabinoid ligand derivative 1; PMID27215781-Compound-37; Tricyclic phytocannabinoid derivative 1; Phytocannabinoid/aminoalkylindole derivative 2; N,N-methylenebis-2-phenylacetamide and benzenesulfonamide derivative 3; Carbazole-3-carboxamide analog 1 (agonist); 2-cycloalkyl resorcinol cannabinoid ligand derivative 2; Cyano(dimethyl)methyl isoxazoles and [1,3,4]-thiadiazoles derivative 1 (agonist); Phytocannabinoid/aminoalkylindole derivative 1; PMID27215781-Compound-2 (agonist); N,N-methylenebis-2-phenylacetamide and benzenesulfonamide derivative 2; Cyano(dimethyl)methyl isoxazoles and [1,3,4]-thiadiazoles derivative 2 (agonist)
Discontinued in Phase 2: PRS-211375 iv (agonist); KN-38-7271 (modulator)
Discontinued in Phase 1: TAK-937 (modulator)
Terminated: PXS-2076 (agonist); AM-577 (agonist); PRS-639058 (agonist); WIN-55212-2 (inhibitor)
Investigative: SCH-225336 (inhibitor); JWH-201 (inhibitor); JWH-253 (inhibitor); JWH-313 (inhibitor); AR-XYZ (agonist); L-759,656 (agonist); JWH-311 (inhibitor); JWH-303 (inhibitor); 5-Biphenyl-4-ylmethyl-1-isobutyl-1H-tetrazole (inhibitor); JWH-294 (inhibitor); 2-(2-Methoxybenzyl)-3H-benzo[f]chromen-3-one (inhibitor); JWH-251 (inhibitor); JWH-167 (inhibitor); Sch-036 (agonist); O-oleoyl-N-(2-hydroxyethyl)hydroxylamine (inhibitor); N1-(4-bromophenyl)-N2,N2-dipentylphthalamide (inhibitor); N-benzyl-4-bromo-3-(morpholinosulfonyl)benzamide (inhibitor); MDA-19 (agonist); JWH-315 (inhibitor); JWH-204 (inhibitor); 3-benzoyl-1-pentyl-1,4-dihydroquinolin-4-one (inhibitor); RQ-00202730 (agonist); JWH-051 (agonist); L-759,633 (agonist); JWH-250 (inhibitor); Dodeca-2E,4E-dienoic acid isobutylamide (inhibitor); JWH-151 (inhibitor); JWH-295 (inhibitor); JWH-207 (inhibitor); JWH-302 (inhibitor); JWH-305 (inhibitor); SR144528 (antagonist); JWH-306 (inhibitor); JWH-203 (inhibitor); JWH-343 (inhibitor); JWH-202 (inhibitor); JWH-252 (inhibitor); JWH-323 (inhibitor); JWH-237 (inhibitor); JWH-296 (inhibitor); JWH-249 (inhibitor); N-oleoyl-N-(2-hydroxyethyl)hydroxylamine (inhibitor); JWH-208 (inhibitor); GNF-PF-5188 (inhibitor); JWH-312 (inhibitor); N-oleoyl-O-(2-hydroxyethyl)hydroxylamine (inhibitor); 4'-(1,1-dimethyl-heptyl)-3,5-dimethyl-biphenyl (inhibitor); HU-433 (activator); JWH-314 (inhibitor); JWH-205 (inhibitor); JWH-206 (inhibitor); JWH-248 (inhibitor); JWH-441 (inhibitor); JWH-209 (inhibitor); JWH-406 (inhibitor); JWH-405 (inhibitor); JWH-407 (inhibitor); 2'-amino-4-(1,1-dimethyl-heptyl)-biphenyl-2-ol (inhibitor); JWH-342 (inhibitor); JWH-404 (inhibitor)
Investigative: (2R)-N-(7'-(2-CHLOROPHENYL)-6'-(4-CHLOROPHENYL)-3',4'-DIHYDROSPIRO[CYCLOHEXANE-1,2'-PYRANO[2,3-B]PYRIDINE]-4'-YL)-2-HYDROXYPROPANAMIDE (ENANTIOMERIC MIX) (inhibitor); 3-Benzyl-5-isopropyl-8-methylchromen-2-one (inhibitor); (4-benzhydrylpiperazin-1-yl)(cyclohexyl)methanone (inhibitor); N-(7'-(2-CHLOROPHENYL)-6'-(4-CHLOROPHENYL)-3',4'-DIHYDROSPIRO[CYCLOHEXANE-1,2'-PYRANO[2,3-B]PYRIDINE]-4'-YL)-2-HYDROXY-2-METHYLPROPANAMIDE (ENANTIOMERIC MIX) (inhibitor); 5-(1,1-dimethyl-heptyl)-2-pyridin-3-yl-phenol (inhibitor); JWH-307 (inhibitor); JWH-133 (inhibitor); AM-4768 (inhibitor); AM-1715 (inhibitor); (1R,2R)-N-Arachidonoylcyclopropanolamide (inhibitor); 5-Methoxy-3-(2-methoxybenzyl)-2H-chromen-2-one (inhibitor); JWH-156 (inhibitor); JWH-292 (inhibitor); N-arachidonoyl-N-(2-hydroxyethyl)hydroxylamine (inhibitor); AM-1710 (inhibitor); Rac-trans-N-oleoylcyclopropanolamide (inhibitor); DELTA 8-TETRAHYDROCANNOBINOL (inhibitor); 4-benzhydryl-N-cyclohexylpiperazine-1-carboxamide (inhibitor); JWH-370 (inhibitor); JWH-392 (inhibitor); [3H]WIN55212-2 (agonist); (2S)-N-(7'-(2-CHLOROPHENYL)-6'-(4-CHLOROPHENYL)-3',4'-DIHYDROSPIRO[CYCLOHEXANE-1,2'-PYRANO[2,3-B]PYRIDINE]-4'-YL)-2-HYDROXYPROPANAMIDE (ENANTIOMERIC MIX) (inhibitor); JWH-268 (inhibitor); JWH-440 (inhibitor); JWH-364 (inhibitor); JWH-345 (inhibitor); (E)-N-(4-methoxyphenyl)undec-2-enamide (inhibitor); 4'-amino-4-(1,1-dimethyl-heptyl)-biphenyl-2-ol (inhibitor); 4-(1,1-dimethyl-heptyl)-3'-methoxy-biphenyl-2-ol (inhibitor); A-796260 (inhibitor); 4-(1,1-dimethyl-heptyl)-2'-methoxy-biphenyl-2-ol (inhibitor); N-(6-(4-CHLOROPHENYL)-7-(2,4-DICHLOROPHENYL)-2,2-DIMETHYL-3,4-DIHYDRO-2H-PYRANO[2,3-B]PYRIDIN-4-YL)-2-HYDROXYACETAMIDE (ENANTIOMERIC MIX) (inhibitor); AM-411 (inhibitor); AM-630 (inhibitor); JWH-344 (inhibitor); JWH-229 (inhibitor); JWH-367 (inhibitor); JWH-385 (inhibitor); JWH-347 (inhibitor); N-(2-chloroethyl)icosa-5,8,11,14-tetraenamide (inhibitor); NAPHTHYRIDINONE (inhibitor); KM-233-M (inhibitor); JWH-368 (inhibitor); JWH-365 (inhibitor); N-(7-(2-CHLOROPHENYL)-6-(4-CHLOROPHENYL)-2,2-DIMETHYL-3,4-DIHYDRO-2H-PYRANO[2,3-B]PYRIDIN-4-YL)-2-HYDROXYACETAMIDE (ENANTIOMERIC MIX) (inhibitor); JWH-401 (inhibitor); AM-1714 (inhibitor); JWH-372 (inhibitor); JWH-325 (inhibitor); JWH-366 (inhibitor); JWH-442 (inhibitor); JWH-346 (inhibitor); O-arachidonoyl-N-(2-hydroxyethyl)hydroxylamine (inhibitor); (1S,2S)-N-Arachidonoylcyclopropanolamide (inhibitor); SCH-356036 (inhibitor); 3'-amino-4-(1,1-dimethyl-heptyl)-biphenyl-2-ol (inhibitor); JWH-150 (inhibitor); N-(6-(4-CHLOROPHENYL)-7-(2,4-DICHLOROPHENYL)-2,2-DIMETHYL-3,4-DIHYDRO-2H-PYRANO[2,3-B]PYRIDIN-4-YL)-3-HYDROXY-2,2-DIMETHYLPROPANAMIDE (ENANTIOMERIC MIX) (inhibitor); JWH-244 (inhibitor); N-(3-Phenyl)propyl-2-(4-bromophenylacetamide) (inhibitor)
Investigative: Rac-cis-N-arachidonoylcyclopropanolamide (inhibitor); 6-(4-CHLOROPHENYL)-7-(2,4-DICHLOROPHENYL)-N-((R)-1-HYDROXYETHYL)-1,2,2-TRIMETHYL-1,2,3,4-TETRAHYDRO-1,8-NAPHTHYRIDINE-4-CARBOXAMIDE (ENANTIOMERIC MIX) (inhibitor); (1S,2S)-N-Oleoylcyclopropanolamide (inhibitor); 5-Biphenyl-4-ylmethyl-2-isobutyl-2H-tetrazole (inhibitor); [3H]HU-243 (agonist); PRAVADOLINE (inhibitor); 4-benzhydryl-N-butylpiperazine-1-carboxamide (inhibitor); JWH-403 (inhibitor); AM-1241 (inhibitor); JWH-120 (inhibitor); JWH-309 (inhibitor); KM-233 (inhibitor); N-(1H-indazol-5-yl)icosa-5,8,11,14-tetraenamide (inhibitor); (1R,2S)-N-Oleoylcyclopropanolamide (inhibitor); JWH-308 (inhibitor); JWH-371 (inhibitor); JWH-373 (inhibitor); 6-(4-CHLOROPHENYL)-7-(2,4-DICHLOROPHENYL)-2,2-DIMETHYL-3,4-DIHYDRO-2H-PYRANO[2,3-B]PYRIDINE-4-CARBOXAMIDE (ENANTIOMERIC MIX) (inhibitor); (1R,2S)-N-Arachidonoylcyclopropanolamide (inhibitor); 6-(4-CHLOROPHENYL)-7-(2,4-DICHLOROPHENYL)-N-(1-HYDROXY-2-METHYLPROPAN-2-YL)-2,2-DIMETHYL-3,4-DIHYDRO-2H-PYRANO[2,3-B]PYRIDINE-4-CARBOXAMIDE (ENANTIOMERIC MIX) (inhibitor); JWH-147 (inhibitor); JWH-145 (inhibitor); (E)-N-(4-methoxyphenethyl)undec-2-enamide (inhibitor); JWH-293 (inhibitor); JWH-146 (inhibitor); JWH-245 (inhibitor); JWH-337 (inhibitor); AM-281 (inhibitor); JWH-348 (inhibitor); 3,4-diarylpyrazoline derivative (inhibitor); 1,4-dihydroindeno[1,2-c]-pyrazole (inhibitor); JWH-402 (inhibitor); N-arachidonoyl-O-(2-hydroxyethyl)hydroxylamine (inhibitor); JWH-297 (inhibitor); JWH-363 (inhibitor); Cis-N-oleoylcyclopropanolamide (inhibitor); JWH-324 (inhibitor); N-(3,3-Diphenyl)propyl-2,2-diphenylacetamide (inhibitor); JWH-243 (inhibitor); JWH-246 (inhibitor); (E)-N-(3,5-dimethoxyphenethyl)undec-2-enamide (inhibitor); JWH-369 (inhibitor); VER-156085 (inhibitor); (2R)-N-(6-(4-CHLOROPHENYL)-7-(2,4-DICHLOROPHENYL)-2,2-DIMETHYL-3,4-DIHYDRO-2H-PYRANO[2,3-B]PYRIDIN-4-YL)-2-HYDROXYPROPANAMIDE (ENANTIOMERIC MIX) (inhibitor); AM-404 (inhibitor); N-[6-(4-CHLOROPHENYL)-7-(2,4-DICHLOROPHENYL)-2,2-DIMETHYL-3,4-DIHYDRO-2H-PYRANO[2,3-B]PYRIDINE-4-YL]-4,4,4-TRIFLUORO-3-HYDROXYBUTANAMIDE (DIASTEREOMERIC MIX) (inhibitor); [3H]CP55940 (agonist); N-(6-(4-CHLOROPHENYL)-7-(2,4-DICHLOROPHENYL)-2,2-DIMETHYL-3,4-DIHYDRO-2H-PYRANO[2,3-B]PYRIDIN-4-YL)-3-HYDROXYPROPANAMIDE (ENANTIOMERIC MIX) (inhibitor); N-(4-hydroxybenzyl)icosa-5,8,11,14-tetraenamide (inhibitor); 6-(4-CHLOROPHENYL)-7-(2,4-DICHLOROPHENYL)-N-(HYDROXYMETHYL)-1,2,2-TRIMETHYL-1,2,3,4-TETRAHYDRO-1,8-NAPHTHYRIDINE-4-CARBOXAMIDE (ENANTIOMERIC MIX) (inhibitor); VER-156084 (inhibitor)
